GO term: dopaminergic neuron differentiation
Species: Gallus gallus
Database: Gene Ontology annotations
Description: The process in which a neuroblast acquires the specialized structural and functional features of a dopaminergic neuron, a neuron that secretes dopamine.
Identifier: GO:0071542
Parent terms: is a neuron differentiation
Child terms with annotated genes: midbrain dopaminergic neuron differentiation (5)
Aspect: biological process
Evidence codes: IEA electronic annotation

Genes annotated directly: involved in, IEA (8):
- FGF8 (fibroblast growth factor 8)
- FOXA2 (forkhead box A2)
- LMX1A (LIM homeobox transcription factor 1, alpha)
- LOC101750514 (LIM homeobox transcription factor 1-alpha-like)
- LRP6 (LDL receptor related protein 6)
- OTX2 (orthodenticle homeobox 2)
- PHOX2B (paired like homeobox 2b)
- SFRP1 (secreted frizzled related protein 1)

Further genes annotated to more specific terms (4):
RAC1, WNT9B, WNT2, CTNNB1
